# methylmalonic aciduria and homocystinuria type cblG

Organism: Rattus norvegicus
Source: Rat Genome Database disease ontology annotations
Evidence codes: ISO sequence orthology

A methylmalonic acidemia that is characterized by megaloblastic anemia, lethargy, failure to thrive, developmental delay, intellectual deficit and seizures, has material basis in homozygous or compound heterozygous mutation in the MTR gene on chromosome 1q43 that causes an inborn error of vitamin B12 metabolism.

Genes annotated directly (1):
- Mtr (5-methyltetrahydrofolate-homocysteine methyltransferase): ISO from CTD; ISO from ClinVar PMID:10323741; ISO from ClinVar PMID:12068375 | susceptibility, ISO from OMIM

Identifier: DOID:0050733
Parent terms: is a Methylmalonic Aciduria and Homocystinuria; is a amino acid metabolic disorder
